Organism: Homo sapiens
Source: TFLink, small- and large-scale evidence

Targets (1):
CDKN1A

Transcription factor: TAF5 (TATA-box binding protein associated factor 5)
